Organism: Homo sapiens
Source: Harmonizome dataset HPO Gene-Disease Associations
Set type: phenotype
Association: gene-phenotype associations by mapping disease genes to disease phenotypes
Measurement: association by data aggregation

Genes (48):
ACTA1 ATP13A2 ATP1A3 ATP7A CC2D1A DCTN1 DMPK DPM2 DUX4 FMR1 FRG1 GMPPB HSPG2 KDM6A KMT2D MAMLD1 MT-CO1 MT-CO2 MT-CO3 MT-ND1 MT-ND4 MT-ND5 MT-ND6 MT-TF MT-TH
MT-TL1 MT-TQ MT-TS1 MT-TS2 MT-TW MTM1 MYH3 NEB PABPN1 PAX6 PIEZO2 PRNP RYR1 SLC20A2 SLC52A3 SLC6A8 SMCHD1 STAC3 TAFAZZIN TH TPM2 TRIM32 UBA1

Gene list: decreased facial expression
A reduced degree of voluntary and involuntary facial movements involved in responded to others or expressing emotions. (Human Phenotype Ontology, HP_0004673)
Link: http://compbio.charite.de/hpoweb/showterm?id=HP:0004673
